PD226711
Homo sapiens, Probes & Drugs

Targets (6):
- RORC (RAR related orphan receptor C): biochemical pActivity 4.8
- TGR: biochemical pActivity 5.65
- ALOX12 (arachidonate 12-lipoxygenase, 12S type): biochemical pActivity 4.7
- MAPT (microtubule associated protein tau): biochemical pActivity 4.85
- ALDH1A1 (aldehyde dehydrogenase 1 family member A1): biochemical pActivity 4.5
- GAA (alpha glucosidase): biochemical pActivity 4.8
